FLT3/KIT/MLL Signaling in Leukemia
Homo sapiens, Enrichr library Elsevier Pathway Collection

Set type: genes taking part in a curated pathway
Resource: http://www.transgene.ru/disease-pathways/

Genes (29):
AKT1, ARHGEF12, CREBBP, CTNNB1, FLT3, FLT3LG, GRB2, HOXA9, HRAS, JAK1, JAK2, JUP, KAT6A, KIT, KITLG, KMT2A, KRAS, MAP2K2, MAPK1, MEIS1, MLLT10, NRAS, PDPK1, PICALM, RAF1,
RARA, RUNX1, SHC1, SOS1
